# alpha-(1->3)-fucosyltransferase activity

Organism: Caenorhabditis elegans
Source: Gene Ontology annotations
Aspect: molecular function
Evidence codes: IBA biological aspect of ancestor; IDA direct assay; IMP mutant phenotype

Catalysis of the transfer of an L-fucosyl group from GDP-beta-L-fucose to an acceptor molecule to form an alpha-(1->3) linkage.

Genes annotated directly (2):
- fut-1 (Alpha-(1,3)-fucosyltransferase fut-1): enables, IMP PMID:15364955; IDA PMID:23754284; IDA PMID:9675224; IBA
- fut-6 (Alpha-(1,3)-fucosyltransferase fut-6): enables, IMP PMID:15364955; IMP PMID:17369288; IDA PMID:23754284; IBA

Genes annotated directly: enables, IBA (10):
F53C3.11, Y47D3A.1, C07E3.8, T05A7.13, C27D9.1, BE10.3, C05E4.15, F10E7.1, F53A2.11, T05A7.11

Shown not to apply (2):
- fut-3 (Alpha-(1,3)-fucosyltransferase fut-3): enables, IMP PMID:15364955
- fut-5 (Alpha-(1,3)-fucosyltransferase fut-5): enables, IMP PMID:15364955

Identifier: GO:0046920
Synonyms: alpha(1,3)-fucosyltransferase activity; alpha-(1,3)-fucosyltransferase activity; alpha-1,3-fucosyltransferase activity
Parent terms: is a fucosyltransferase activity
Child terms with annotated genes: glycoprotein 3-alpha-L-fucosyltransferase activity (1)
